# stress granule assembly (GO:0034063)

Organism: Mus musculus
Source: miEAA, GO Annotations indirect mature

microRNAs (91):
- mmu-let-7b-5p
- mmu-miR-10a-5p
- mmu-miR-10b-5p
- mmu-miR-1187
- mmu-miR-125b-2-3p
- mmu-miR-129-5p
- mmu-miR-130a-3p
- mmu-miR-130b-3p
- mmu-miR-134-5p
- mmu-miR-136-5p
- mmu-miR-148a-3p
- mmu-miR-148b-3p
- mmu-miR-149-5p
- mmu-miR-152-3p
- mmu-miR-15a-5p
- mmu-miR-15b-5p
- mmu-miR-16-5p
- mmu-miR-17-5p
- mmu-miR-181a-5p
- mmu-miR-182-5p
- mmu-miR-1839-5p
- mmu-miR-1907
- mmu-miR-1938
- mmu-miR-195a-5p
- mmu-miR-1960
- mmu-miR-196a-5p
- mmu-miR-196b-5p
- mmu-miR-19a-3p
- mmu-miR-19b-3p
- mmu-miR-200b-3p
- mmu-miR-200c-3p
- mmu-miR-2183
- mmu-miR-223-3p
- mmu-miR-224-5p
- mmu-miR-26a-5p
- mmu-miR-297a-5p
- mmu-miR-297b-5p
- mmu-miR-297c-5p
- mmu-miR-29a-3p
- mmu-miR-29b-3p
- mmu-miR-29c-3p
- mmu-miR-301a-3p
- mmu-miR-301b-3p
- mmu-miR-3065-5p
- mmu-miR-30e-5p
- mmu-miR-31-5p
- mmu-miR-322-5p
- mmu-miR-329-3p
- mmu-miR-331-5p
- mmu-miR-339-5p
- mmu-miR-340-5p
- mmu-miR-344d-3p
- mmu-miR-344e-3p
- mmu-miR-3473d
- mmu-miR-34b-5p
- mmu-miR-362-3p
- mmu-miR-362-5p
- mmu-miR-374c-5p
- mmu-miR-410-3p
- mmu-miR-429-3p
- mmu-miR-451a
- mmu-miR-466a-5p
- mmu-miR-466d-5p
- mmu-miR-466e-5p
- mmu-miR-466f-3p
- mmu-miR-466i-3p
- mmu-miR-466i-5p
- mmu-miR-466k
- mmu-miR-466l-5p
- mmu-miR-466m-3p
- mmu-miR-466n-3p
- mmu-miR-466o-3p
- mmu-miR-466p-5p
- mmu-miR-467f
- mmu-miR-497a-5p
- mmu-miR-5098
- mmu-miR-541-5p
- mmu-miR-546
- mmu-miR-669a-3-3p
- mmu-miR-669a-3p
- mmu-miR-669f-3p
- mmu-miR-669m-3p
- mmu-miR-669o-3p
- mmu-miR-674-5p
- mmu-miR-677-5p
- mmu-miR-694
- mmu-miR-721
- mmu-miR-758-3p
- mmu-miR-7b-5p
- mmu-miR-881-3p
- mmu-miR-96-5p
